Gene list: spindle assembly
Species: Homo sapiens
Database: Harmonizome dataset GO Biological Process Annotations 2015
Description: The aggregation, arrangement and bonding together of a set of components to form the spindle, the array of microtubules and associated molecules that serves to move duplicated chromosomes apart. (Gene Ontology, GO_0051225)
Link: http://amigo.geneontology.org/amigo/term/GO:0051225
Set type: biological process

Genes (48):
- NEK6 (NIMA related kinase 6)
- TUBB (tubulin beta class I)
- HDAC3 (histone deacetylase 3)
- CHD4 (chromodomain helicase DNA binding protein 4)
- FLNA (filamin A)
- CHEK2 (checkpoint kinase 2)
- NLRC4 (NLR family CARD domain containing 4)
- CEP63 (centrosomal protein 63)
- SPICE1 (spindle and centriole associated protein 1)
- CSNK1D (casein kinase 1 delta)
- INO80 (INO80 complex ATPase subunit)
- BIRC2 (baculoviral IAP repeat containing 2)
- XIAP (X-linked inhibitor of apoptosis)
- RHOA (ras homolog family member A)
- TNKS (tankyrase)
- MAP9 (microtubule associated protein 9)
- TUBB1 (tubulin beta 1 class VI)
- BIRC8 (baculoviral IAP repeat containing 8)
- HAUS4 (HAUS augmin like complex subunit 4)
- KIFC1 (kinesin family member C1)
- FBXO5 (F-box protein 5)
- OFD1 (OFD1 centriole and centriolar satellite protein)
- HAUS5 (HAUS augmin like complex subunit 5)
- RAB11A (RAB11A, member RAS oncogene family)
- BIRC7 (baculoviral IAP repeat containing 7)
- KIF2A (kinesin family member 2A)
- ARHGEF10 (Rho guanine nucleotide exchange factor 10)
- NEK2 (NIMA related kinase 2)
- AURKA (aurora kinase A)
- KIF3B (kinesin family member 3B)
- MYBL2 (MYB proto-oncogene like 2)
- STARD9 (StAR related lipid transfer domain containing 9)
- DICER1 (dicer 1, ribonuclease III)
- HAUS3 (HAUS augmin like complex subunit 3)
- NCOR1 (nuclear receptor corepressor 1)
- BIRC3 (baculoviral IAP repeat containing 3)
- RCC1 (regulator of chromosome condensation 1)
- BIRC5 (baculoviral IAP repeat containing 5)
- HAUS6 (HAUS augmin like complex subunit 6)
- ASPM (assembly factor for spindle microtubules)
- NAIP (NLR family apoptosis inhibitory protein)
- TUBB4B (tubulin beta 4B class IVb)
- HAUS7 (HAUS augmin like complex subunit 7)
- NEK7 (NIMA related kinase 7)
- HAUS2 (HAUS augmin like complex subunit 2)
- KIF11 (kinesin family member 11)
- HAUS1 (HAUS augmin like complex subunit 1)
- HAUS8 (HAUS augmin like complex subunit 8)
